Cutaneous necrotizing vasculitis
Homo sapiens, Enrichr library Rare Diseases AutoRIF Gene Lists

Set type: genes associated with a disease
Resource: https://amp.pharm.mssm.edu/geneshot/

Genes (48):
ACR, ADA2, AGA, ALK, AOX1, BCR, BOLL, C2, C3, CA2, CD1A, CD36, CD4, CD40, CGN, CIC, CRP, DR1, EED, FAS, FER, FGF2, HECA, HP, ICAM1,
IL10, IL6, ITCH, KY, LAT, LEP, LEPR, LOX, MAL, MBP, MEFV, MPO, NODAL, PAH, PELO, PIP, POLE, POR, REN, SRC, TNF, TTPA, XDH
